# mad

Organism: Homo sapiens
Source: Harmonizome dataset GeneRIF Biological Term Annotations
Set type: biological term
Association: gene-biological term associations from literature-supported statements describing functions of genes
Measurement: association by literature curation

The chemical reactions and pathways resulting in the breakdown of proteins transported from mitochondria and targeted to cytoplasmic proteasomes for degradation as a response to oxidative stress conditions. (Gene Ontology, GO_0072671)

Genes (12):
- LMO2 (LIM domain only 2)
- SMAD2 (SMAD family member 2)
- ID2 (inhibitor of DNA binding 2)
- MYC (MYC proto-oncogene, bHLH transcription factor)
- AURKA (aurora kinase A)
- GNLY (granulysin)
- MXD1 (MAX dimerization protein 1)
- ZMPSTE24 (zinc metallopeptidase STE24)
- AMPD1 (adenosine monophosphate deaminase 1)
- SMAD4 (SMAD family member 4)
- NLK (nemo like kinase)
- LMNA (lamin A/C)
